Gene list: MYCN
Species: Homo sapiens
Database: Enrichr library Transcription Factor PPIs
Set type: proteins that physically interact with the named protein or belong to its complex

Genes (26):
- MAPK1 (mitogen-activated protein kinase 1)
- AURKA (aurora kinase A)
- GSK3B (glycogen synthase kinase 3 beta)
- MAX (MYC associated transcriptional regulator X)
- NMI (N-myc and STAT interactor)
- HES6 (hes family bHLH transcription factor 6)
- YAF2 (YY1 associated factor 2)
- PIAS2 (protein inhibitor of activated STAT 2)
- MAPK14 (mitogen-activated protein kinase 14)
- CSNK1E (casein kinase 1 epsilon)
- CSNK2A2 (casein kinase 2 alpha 2)
- MXD1 (MAX dimerization protein 1)
- FBXW7 (F-box and WD repeat domain containing 7)
- UBC (ubiquitin C)
- CSNK2A1 (casein kinase 2 alpha 1)
- SIRT1 (sirtuin 1)
- CDKN2A (cyclin dependent kinase inhibitor 2A)
- NGFR (nerve growth factor receptor)
- ZBTB17 (zinc finger and BTB domain containing 17)
- MYLK (myosin light chain kinase)
- POLR1A (RNA polymerase I subunit A)
- GRK5 (G protein-coupled receptor kinase 5)
- SP1 (Sp1 transcription factor)
- HDAC2 (histone deacetylase 2)
- NTRK1 (neurotrophic receptor tyrosine kinase 1)
- CDK2 (cyclin dependent kinase 2)
